GO term: guanylate cyclase activity
Species: Xenopus tropicalis
Database: Gene Ontology annotations
Description: Catalysis of the reaction: GTP = 3',5'-cyclic GMP + diphosphate.
Identifier: GO:0004383
Synonyms: guanylyl cyclase activity
Parent terms: is a cyclase activity; is a phosphorus-oxygen lyase activity
Aspect: molecular function
Evidence codes: IBA biological aspect of ancestor; IEA electronic annotation

Genes annotated directly (2):
- gucy2dl (retinal guanylyl cyclase 2 like): enables, IEA
- LOC100489435: enables, IBA

Genes annotated directly: enables, IEA; IBA (13):
gucy1a1 gucy1a2 gucy1b1 gucy1b2 gucy2c gucy2d gucy2f gucy2g LOC100496629 LOC101732477 LOC101732945 npr1 npr2
